Organism: Mus musculus
Source: miEAA, miRWalk GO mature

microRNAs (16):
- mmu-miR-324-3p
- mmu-miR-26a-5p
- mmu-miR-29a-3p
- mmu-miR-27b-3p
- mmu-miR-140-5p
- mmu-miR-24-3p
- mmu-miR-7b-5p
- mmu-miR-425-5p
- mmu-miR-758-3p
- mmu-miR-136-5p
- mmu-miR-9-5p
- mmu-miR-23b-3p
- mmu-miR-466l-3p
- mmu-miR-181a-5p
- mmu-miR-297a-5p
- mmu-miR-34b-5p

microRNA set: GO0050728 negative regulation of inflammatory response
